Organism: Homo sapiens
Source: TransmiR v3, literature

Activated microRNAs (14):
- hsa-let-7a-1: PMID 26962302
- hsa-mir-1: PMID 18818206
- hsa-mir-100: PMID 26404754
- hsa-mir-101-2: feedback loop; PMID 28217257
- hsa-mir-101b: HEK-293T, Luciferase reporter assay; PMID 36747241
- hsa-mir-122: PMID 20842632, 26933995
- hsa-mir-125b-1: feedback loop; PMID 25982911
- hsa-mir-134: PMID 26823765
- hsa-mir-144: HEK-293T, ChIP, Luciferase reporter assay; PMID 31724712
- hsa-mir-223: PMID 16325577, 17482553, 20018373
- hsa-mir-26a: PMID 26469406
- hsa-mir-30c-1: PMID 23974200
- hsa-mir-30c-2: PMID 23974200
- hsa-mir-34a: PMID 20889924

Repressed microRNAs (3):
- hsa-mir-29b-1: MDA-MB-231, ChIP; PMID 33846812
- hsa-mir-181a: PMID 24722286
- hsa-mir-182: feedback loop; PMID 28663557

Regulated microRNAs, direction not stated (3):
- hsa-let-7a-2: PMID 21365266
- hsa-mir-29a: PMID 20628397
- hsa-mir-29b: PMID 20628397

Transcription factor: CEBPA (CCAAT enhancer binding protein alpha)
